Organism: Xenopus laevis
Source: Gene Ontology annotations
Aspect: molecular function
Evidence codes: IEA electronic annotation

Genes annotated directly (3):
- acss1.L (acyl-CoA synthetase short chain family member 1 L homeolog): enables, IEA
- acss1.S (acyl-CoA synthetase short chain family member 1 S homeolog): enables, IEA
- acsm3.L (acyl-CoA synthetase medium chain family member 3 L homeolog): enables, IEA

Further genes annotated to more specific terms (29):
- aacs.L (acetoacetyl-CoA synthetase L homeolog)
- aacs.S (acetoacetyl-CoA synthetase S homeolog)
- acsbg1.L (acyl-CoA synthetase bubblegum family member 1 L homeolog)
- acsbg2.L (acyl-CoA synthetase bubblegum family member 2 L homeolog)
- acsbg2.S (acyl-CoA synthetase bubblegum family member 2 S homeolog)
- acsf2.L (acyl-CoA synthetase family member 2 L homeolog)
- acsf2.S (acyl-CoA synthetase family member 2 S homeolog)
- acsf3.S (acyl-CoA synthetase family member 3 S homeolog)
- acsl1.L (acyl-CoA synthetase long chain family member 1 protein L homeolog)
- acsl1.S (acyl-CoA synthetase long chain family member 1 protein S homeolog)
- acsl3.L (acyl-CoA synthetase long chain family member 3 L homeolog)
- acsl3.S (acyl-CoA synthetase long chain family member 3 S homeolog)
- acsl4.L (acyl-CoA synthetase long-chain family member 4 L homeolog)
- acsl4.S (acyl-CoA synthetase long-chain family member 4 S homeolog)
- acsl5.L (acyl-CoA synthetase long chain family member 5 L homeolog)
- acsl6.L (acyl-CoA synthetase long chain family member 6 L homeolog)
- acss2.2.L (acyl-CoA synthetase short-chain family member 2, gene 2 L homeolog)
- acss2.L (acyl-CoA synthetase short chain family member 2, gene 1 L homeolog)
- acss3.L (acyl-CoA synthetase short chain family member 3 L homeolog)
- slc27a2.L (solute carrier family 27 (fatty acid transporter), member 2 L homeolog)
- slc27a2.S (solute carrier family 27 (fatty acid transporter), member 2 S homeolog)
- slc27a4.L (solute carrier family 27 member 4 L homeolog)
- slc27a4.S (solute carrier family 27 member 4 S homeolog)
- slc27a6.L (solute carrier family 27 member 6 L homeolog)
- sucla2.L
- sucla2.S
- suclg1.L
- suclg1.S
- suclg2.L

GO term: acid-thiol ligase activity
Catalysis of the joining of an acid and a thiol via a carbon-sulfur bond, with the concomitant hydrolysis of the diphosphate bond in ATP or a similar triphosphate.
Identifier: GO:0016878
Parent terms: is a ligase activity, forming carbon-sulfur bonds
Child terms with annotated genes: fatty acid ligase activity (24); CoA-ligase activity (32)
